# TINNITUS

Organism: Homo sapiens
Source: Enrichr library GWAS Catalog 2025
Set type: genes mapped to variants associated with a trait
Resource: https://www.ebi.ac.uk/gwas

Genes (13):
ARID5B, COL11A1, E2F7, F12, GRK6, MAGI1, MYO3B, PTPN13, RCOR1, TGM4, UBAC2, XKR6, ZNF318
